# regulation of T cell activation

Organism: Xenopus tropicalis
Source: Gene Ontology annotations
Aspect: biological process
Evidence codes: IEA electronic annotation

Any process that modulates the frequency, rate or extent of T cell activation.

Genes annotated directly: acts upstream of or within, IEA (42):
- btn2a1 (butyrophilin subfamily 2 member A1)
- btn2a2 (butyrophilin subfamily 2 member A2)
- btn3a2 (butyrophilin subfamily 3 member A3-like)
- btnl10 (butyrophilin-like protein 10 gene 1)
- btnl8 (butyrophilin like 8)
- cd274 (CD274 molecule)
- cd86 (T-lymphocyte activation antigen CD86)
- hhla2 (HHLA2 member of B7 family)
- icoslg (inducible T cell costimulator ligand)
- jak3 (Janus kinase 3 (a protein tyrosine kinase, leukocyte))
- LOC100485233 (putative selection and upkeep of intraepithelial T-cells protein 1 homolog)
- LOC100486158 (uncharacterized LOC100486158)
- LOC100486763 (butyrophilin subfamily 3 member A2)
- LOC100489603 (T-lymphocyte activation antigen CD86)
- LOC100492877 (butyrophilin subfamily 2 member A2)
- LOC100494525 (butyrophilin-like protein 10)
- LOC100495215 (selection and upkeep of intraepithelial T-cells protein 2-like)
- LOC100495695 (butyrophilin-like protein 8)
- LOC100496169 (selection and upkeep of intraepithelial T-cells protein 6)
- LOC100496798 (butyrophilin subfamily 1 member A1)
- LOC100496873 (uncharacterized LOC100496873)
- LOC100496876 (selection and upkeep of intraepithelial T-cells protein 2)
- LOC100497039 (selection and upkeep of intraepithelial T-cells protein 2)
- LOC100497195 (selection and upkeep of intraepithelial T-cells protein 2)
- LOC101731430 (selection and upkeep of intraepithelial T-cells protein 2-like)
- LOC101731445 (butyrophilin-like protein 10)
- LOC101732679 (selection and upkeep of intraepithelial T-cells protein 2)
- LOC101733331 (butyrophilin subfamily 3 member A2)
- LOC101733514 (selection and upkeep of intraepithelial T-cells protein 1)
- LOC101733573 (butyrophilin subfamily 3 member A2)
- LOC101733623 (selection and upkeep of intraepithelial T-cells protein 2)
- LOC105945166 (selection and upkeep of intraepithelial T-cells protein 1)
- LOC105945593 (CD276 antigen homolog)
- LOC105945712 (programmed cell death 1 ligand 2)
- LOC108644855 (butyrophilin-like protein 2)
- LOC116406483 (butyrophilin subfamily 3 member A2-like)
- LOC116406665 (selection and upkeep of intraepithelial T-cells protein 2-like)
- LOC116406856 (myelin-oligodendrocyte glycoprotein-like)
- LOC116411566 (CD276 antigen-like)
- pdcd1lg2 (programmed cell death 1 ligand 2)
- vtcn1 (V-set domain containing T cell activation inhibitor 1 gene 1)
- vtcn1.2 (V-set domain containing T cell activation inhibitor 1 gene 2)

Further genes annotated to more specific terms (33):
- LOC105945375
- mhc2-daa (major histocompatibility complex, class II, DA alpha)
- bcl6 (BCL6, transcription repressor)
- ctla4 (cytotoxic T-lymphocyte associated protein 4)
- lgals9c (lectin, galactoside-binding, soluble, 9C)
- cd28 (CD28 molecule)
- LOC100489320
- tnfrsf21 (tumor necrosis factor receptor superfamily member 21)
- sh3rf1 (SH3 domain containing ring finger 1)
- dock8 (dedicator of cytokinesis 8)
- LOC108645255 (tyrosine-protein phosphatase non-receptor type substrate 1)
- lgals9 (galectin 9)
- hspd1 (heat shock protein family D (Hsp60) member 1)
- tnfaip8l2 (TNF alpha induced protein 8 like 2)
- ptpn22 (protein tyrosine phosphatase non-receptor type 22)
- lgals9b (galectin 9B)
- hsph1 (heat shock protein family H (Hsp110) member 1)
- mhc2-dma (major histocompatibility complex, class II, DM alpha)
- igf3 (insulin-like growth factor 3)
- ambra1 (autophagy/beclin-1 regulator 1)
- cyrib (CYFIP related Rac1 interactor B)
- LOC101731191
- LOC105948244
- mhc2-dab (major histocompatibility complex, class II, DA beta)
- cd80 (CD80 molecule)
- mhc2-dcb (major histocompatibility complex, class II, DC beta)
- igf2 (insulin like growth factor 2)
- cblb (Cbl proto-oncogene B, E3 ubiquitin protein ligase)
- vsir (V-set immunoregulatory receptor)
- tnfrsf14 (TNF receptor superfamily member 14)
- pag1 (phosphoprotein membrane anchor with glycosphingolipid microdomains 1)
- icos (inducible T-cell costimulator)
- klhl25 (kelch like family member 25)

Identifier: GO:0050863
Synonyms: regulation of T lymphocyte activation; regulation of T-cell activation; regulation of T-lymphocyte activation
Parent terms: is a regulation of lymphocyte activation
Regulates: regulates T cell activation
Child terms with annotated genes: regulation of T cell proliferation (18); regulation of T cell differentiation (4); regulation of alpha-beta T cell activation (9); negative regulation of T cell activation (18); positive regulation of T cell activation (22)
